Organism: Mus musculus
Source: CellMarker 2.0
Tissue: Muscle
Condition: normal

Marker genes (1):
- PDGFR-alpha: experiment (PMID 27582000)

Cell type: Mesenchymal progenitor cell, Muscle
Cell Ontology: CL:0000134
Papers: Roles of chondroitin sulfate proteoglycan 4 in fibrogenic/adipogenic differentiation in skeletal muscle tissues. Experimental cell research 2016 (PMID 27582000)
